Organism: Homo sapiens
Source: ChIP-Atlas target genes
Method: ChIP-seq peaks within 1 kb of the transcription start site, averaged over public experiments; at most 1,000 genes are listed

Genes ranked by mean peak score (1000):
RUVBL2, GYS1, WIZ, EED, TIGD5, EEF1D, API5, UBXN8, GHDC, PRDM10, POLR2J3, VIRMA, YWHAG, MRPL36, KMT2A, ATP1B3, RHBDD2, WDTC1, BCL2L2-PABPN1, BCL2L2, TPGS1, SPDYE14, SPDYE10, DENND1C, MTRNR2L2,
ATXN1L, FXN, POLR2J, UCK1, CASTOR2, ASXL1, HOMEZ, TM9SF4, ARL5A, UNK, KCNJ4, GSPT1, RPL41, ZNF865, ADAM17, MRPS2, PIERCE1, MVB12A, ZNF595, BZW2, ANKMY2, ATXN7L2, TAF15, BCAR1, ZNF687,
TRABD, ZBTB14, STK11IP, MTRNR2L8, DDX23, ZNF768, KCTD7, PRKAG1, ZBTB12, MTHFS, CPSF6, PPP2R1A, MTF2, KAT2B, RPL23A, NFATC3, ZNF318, STX6, NEDD8-MDP1, NEDD8, GMPR2, HNRNPUL1, NPAS4, ELP1, ABITRAM,
SEPTIN2, HDLBP, WASL, SLC25A42, MMACHC, CCDC163, BMP2K, ELOC, CUX1, HERC4, DCTN4, KDM3B, HMGN2, SLC39A7, RXRB, CTSH, PPP1R15B, LDHA, C2, EPC2, POMT1, AP1G1, DIAPH1, FBXL19, CRTC1,
UBE2B, CDKL3, OPLAH, TMCC2, RCOR3, SRCAP, LOC730183, RETREG2, CNPPD1, NOTUM, SSNA1, ANAPC2, GTF3C2, XKR7, SRSF1, HNRNPA2B1, CBX3, PURB, C1orf115, ATP5MC1, SETD1A, EFCAB14, MAGI1, HNRNPLL, C1RL,
GNAI2, CCDC28A, POGZ, ERCC1, STX16, DDX19B, AARS1, FAM193B, SLC25A17, MTPAP, ADNP, CILP, HEXIM2, WRNIP1, MZT2A, ARNT, FAM78B, ATXN2L, GATAD1, AP3M1, ADK, RNF40, CFAP119, IFT70B, SEPTIN11,
ATP2B4, IQSEC3, MUL1, ZNF280D, MLST8, HARBI1, ATG13, PRPF40A, ARL6IP6, DNAJC22, SUPT20H, XKR9, LACTB2, ZNF367, TLK2, UBL3, LINS1, ASB7, DPY19L4, C1orf174, STXBP4, COX11, BAZ2B, DBP, SUSD6,
METAP1, RAVER1, GART, BHLHE40, SHFL, DAZAP2, IPO8, RSF1, AAMDC, TMC6, ZDHHC3, EXOSC7, CDC16, GTF2I, CCDC106, ADH5, UBE2Q1, TUBB, EP300, SMPD4, MZT2B, ZNF384, DLGAP4, CLPX, PNO1,
SSR4, NFE2L2, IDH3G, PIK3CA, MDM2, DCP1A, SUPT3H, PPP2R5B, EPC1, MARCHF7, PEAK1, HMG20A, TMED3, STMP1, MRPS18B, NRN1L, FAM222B, BRD2, GRIN3B, MAPKAPK3, PLXNB1, HSP90B1, PANK3, ZNF524, FIZ1,
TRAF1, TXN2, NBEAL2, VCF1, MTNAP1, PRAME, LMAN2L, SRRM2, BRPF3, NUTF2, CENPT, NDUFAB1, MORF4L1, WDR43, RAB1B, MRPL23, RBM33, EIF2D, ZKSCAN5, SP1, ZC2HC1C, ACYP1, MAML2, ZER1, ZNF787,
STRIP1, PSMD8, GGPS1, ARID4B, PRPF4, CDC26, CFD, HDAC5, PATZ1, CNOT8, LDAH, BRWD3, EIF4G3, PAFAH1B2, HEXD, ZBTB7A, NSD3, SINHCAF, SNRNP25, RPS6KB2, POLR3K, LRCH4, FBXO24, METRN, VAT1,
TMEM116, ERP29, HAPSTR1, C6orf89, TTC33, ZNF227, CDK4, BRD7, HMGN1, TRIP12, FBXO36, ZNF653, CA11, VAV2, KRI1, POLR2J2, CDK5RAP3, ZNF346, GABARAP, FMC1-LUC7L2, FMC1, YWHAZ, BCORL1, CTCF, GGA2,
PNISR, MILR1, SCAMP2, NDUFB2, HIVEP1, POLR3E, USP22, PUSL1, ACAP3, LRFN4, HLCS, MYL6, TMEM35B, RNF11, ZFP91, RBM10, NDUFB11, CDC73, RBM3, USP34, PHF19, BPTF, UBAP2L, LTAP1, PPIL4,
PTPN18, DSN1, ZKSCAN2, TFB2M, CNST, RELT, DYNLL1, RPS6KA3, RPRD2, NDE1, MARF1, FOXA2, TPR, ODR4, MED13, SLC25A23, INO80, CAPN1, TXN, TUBB2A, SRRM1, RFX7, KMT2D, APBB2, ZNF200,
BNIP1, MPG, TRIAP1, ADPGK, CDCA4, CCDC86, ZFP64, AP2A1, RGPD2, RGPD1, CIRBP, TBC1D32, E2F2, C1orf74, KLF6, BBC3, DPP8, TLE5, CLTC, IKZF4, IL27RA, KLF3, KDM2B, ESR2, USP32,
RPS7, PIKFYVE, AMD1, EHD1, NBN, HYAL2, ILRUN, AP1S2, PPM1D, CSKMT, C11orf98, C11orf24, NHLRC2, DCLRE1A, EIF4A1, SH2B1, MEF2C, NR1D2, NKIRAS1, DIP2C-AS1, CGRRF1, NKIRAS2, DNAJC7, VAPB, CHD4,
HNRNPF, SNAI1, INO80D, TAL1, SUMO1, DIXDC1, ANP32E, PGPEP1, ASH1L, ISL2, VEZF1, FAM53C, CDC25C, NAA40, U2AF2, AKT2, ZBTB18, ACYP2, CTDSP1, DCAF8, MLLT10, NME4, HTR5A, SAR1A, TMEM187,
HCFC1, DHX40, ZNF410, TBX21, ZBTB39, YY1AP1, DAP3, EIF4B, ZBTB21, SLC20A1, EZH2, BMI1, RILPL1, HSDL2, ZNF628, UHMK1, DNAJA1, APTX, GET1, UNC13A, AHR, PCGF1, NAA50, ATP6V1A, ID1,
DNAAF8, ANKS3, VEGFA, USP21, PTPRS, PIK3R1, DCAF1, TIPE1, LUC7L2, ABTB2, ANP32B, TAF9, SMARCA4, RAD17, AK6, ADGRL1, ALAD, ABHD17A, GRHPR, ZZZ3, PHF1, JADE2, RCAN1, PRDX4, STMN1,
CEP63, ANAPC13, ATF6B, CUL4B, ZC3H3, PTPN4, LIN9, USP37, SLC25A6, RASA1, CNOT9, PAN3, N4BP2, RWDD2A, PGM3, RPL29, ING1, YES1, MAZ, HDHD5, NR2F6, SPOP, MYO18A, WDSUB1, NFIC,
FLOT1, DNAJC30, BUD23, AFF1, NBR1, STAU1, PCBP2, DHX30, SFMBT1, GPRC5C, LCORL, PRR19, PAFAH1B3, SOX5, MAN1C1, RAB3A, FAM227B, DTWD1, PHLDB3, EPM2A, PCYOX1L, APEH, UQCR11, NUCKS1, NR5A1,
C6orf136, UBXN11, SUCO, UBE2Z, BLVRB, SPART, PSMD7, ARAP3, KIFC2, GIGYF1, ZFTRAF1, CETN3, ERAP1, PYCR2, IRF2BP1, ZNF211, ORAI3, SYCN, SLC12A2, SBNO1, CRK, HUS1, MYCL, SSH2, NAB2,
EFCAB5, GNAS, PPFIA3, C19orf73, ZBTB2, NINJ1, TRIM13, TIMM9, KIAA0586, OSBPL9, UBE2E3, KDM2A, SLC41A1, DTNBP1, MRPL40, HIRA, APH1A, VANGL2, PUM1, IBA57, RNF2, OCA2, DNAJB2, PCF11, RPS12,
STAR, CAMTA2, ZNF579, SLC7A6, RHEB, RBP5, CLSTN3, PLEC, CDC42, EBP, HNRNPL, GEMIN7, SEC24C, IGF2R, SAMD12, OAF, ZBTB37, CARD8, MFN2, ERN1, CELSR3, PSME4, ETF1, PTPN12, MED13L,
TMEM245, DCP1B, FAM217B, TLK1, ATP1B2, ORC4, MBD5, RITA1, EIF5A, DDX54, SOD2, CBY3, SUMO2, SLC61A1, TENT4B, MAX, CLK4, ZCWPW1, MEPCE, MAPK1, TMED1, FOXP1, GFOD1, DSTYK, CDK13,
TGIF1, S1PR2, RICTOR, KANSL1, TTC7A, MCFD2, UQCC1, SNX16, PHF20, SGO2, OBSL1, TNRC18, SRSF10, PDE4C, STAG2, DNMT1, TPTEP2-CSNK1E, N4BP2L2, MYL5, MIS12, DERL2, ATP5ME, TRNP1, STT3B, BRSK1,
BCL3, MIDN, INHA, INHBE, LSM10, SNAP47, JMJD4, PMVK, ZBTB4, YWHAE, SCYL1, POLR2A, KDM5A, CCDC77, PSMB6, SLC35B2, RAB10, CYTH1, ZBTB42, HSF2, HOXB2, RREB1, NUDT3, ZC3H7A, LIG4,
HOXD1, PBLD, HNRNPH3, LIMS1, TOPORS, TZMP1, EXD1, CHP1, NATD1, LPXN, TAOK1, KDM3A, JADE1, CYB5R1, ARHGAP22, DENND1B, BRI3, SLC25A22, KLHDC10, ZNF436, CFAP298-TCP10L, CFAP298, TAF6L, HDAC2, BRAF,
KRT8, ZSCAN31, CTPS1, DNAJB12, RAB37, PRMT3, UHRF1, SEC22C, SSC4D, FOXN2, C1orf53, ROM1, EML3, MANSC1, MBD6, MAGED2, KIAA1958, HSDL2-AS1, RHOG, ELF2, METTL9, EEF1A1, HSP90AA1, CDK12, SRARP,
TMEM185B, PHLDB1, MORF4L2, TTC17, KLHL12, MEIS2, PARP1, MACO1, H2BC5, CHD8, ARSB, TMEM184A, POLE3, C9orf43, DNAH7, EMP3, COPB1, BARHL1, GPANK1, CSNK2B, CCDC97, KISS1R, TENT2, ESYT2, S100A13,
S100A1, KMT2C, DCAF5, TAB2, TEX9, DUSP22, SYNCRIP, PGRMC2, NFKBIL1, ATP6V1G2, ACBD4, MGAT1, MECP2, THRAP3, IMPDH1, ZYG11B, XPO1, KRIT1, ANKIB1, RRBP1, RHOBTB3, CGGBP1, C3orf38, AKAP9, YIF1A,
L1CAM, RAP2C, MOB1B, R3HCC1, F7, KANK2, NAGLU, SLC35E2A, SS18L2, TM2D1, RPAP1, RORC, ZDHHC8, NCOA2, TSKU, PRDX1, NUFIP2, MAP2K3, FER, P3H3, HEATR6, PITHD1, CMIP, MCCC2, GPR142,
CDC5L, TRIB3, MSH6, KPNB1, GLRA1, ASCC1, ANAPC16, IDI1, RABGAP1, PBX2, DPP3, BAG2, WHR1, DXO, POU6F1, POLR1D, LNX2, COPS7A, TRIB2, MARCHF6, MTCH2, PPP5C, MADD, NFATC4, LRCH1,
G3BP2, ATP8A1, NUMA1, LRTOMT, ZZEF1, DPP9, CYB5D2, NAGK, HIF1A, ANXA4, AAK1, ZNF672, ZBTB7B, NUP153, PHF21A, ARRDC2, QPRT, BCR, SPTBN4, MLLT11, CDC42SE1, ZNF771, ZFP62, PLK1, MAFA,
TJAP1, RBX1, H4C8, USF2, PDS5B, ECI1, ADAR, ZNF335, SLC35E1, PDE4A, NFAT5, PRR12, BTF3, KMT5B, COIL, KEAP1, D2HGDH, TSFM, TMEM217, TLE1, TBC1D22B, PGAP6, HOXB5, REPIN1, PPP3R1,
KAT6B, GOLGA1, EIF3J, ZNF219, CALR3, C19orf44, PPRC1, ZNF684, SERF2, EXOC3L4, ADGRE2, KANSL1L, STAU2, CEP131, ATP5F1A, SLC18B1, ARPC1B, RPL19, FGFR4, NCOA5, ZSCAN9, EIF4E, VPS28, ACTR3B, RPS26,
LRRC8C, EPHA10, MTRNR2L9, CEBPG, MAGEA2B, MAGEA2, TSLIG1, RBBP4, GINS4, ZNF296, PAXIP1, ZSWIM9, LIG1, FAM133B, PPP1CA, NUP93, RIC1, CERS4, EIF4G1, ZKSCAN8, SYCP2, HDGFL2, PPP1CC, RNF43, SPRED2,
CLDN15, CSF3R, CPLX2, TSC2, NTHL1, E2F3, ZMYM2, SHH, PIAS4, WDR62, THAP8, ATP5F1E, SSRP1, MTHFR, CLCN6, SAMD9L, S100PBP, FARP2, NFKB1, STRN3, CNOT4, ARRB2, AP4S1, ZNF341, CCDC88A,
ARL8B, ADGRE5, SAAL1, TFE3, ATP2C1, CASD1, LARP4, ATP13A3, ANKS1A, STRN4, FKRP, ZBTB49, TFPT, PRPF31, LYAR, ITPR2, HNRNPH2, SDC4, HSPA9, ACTR3, P3H1, RPUSD1, CWC25, CHTF18, ZYX,
TMEM256, NUCB2, MICU3, GNL3L, STAG1, ADPRS, TPP2, TSPAN4, TMEM237, SHBG, SAT2, POLR2L, PLCG1, FCHO1, YIPF2, TMEM129, TIMM29, TBXAS1, TACC3, HIPK2, TSPAN10, NPLOC4, NR4A1, KCNK12, KCNH2

Factor: ZNF740 (zinc finger protein 740)
